# Fev (FEV transcription factor, ETS family member)

Organism: Mus musculus
Source: DoRothEA, low-confidence levels D and E
Confidence scale: A (highest, curated) to E (lowest, predicted from motifs or co-expression)

Confidence E, negative mode of regulation (733):
0610030E20Rik, 1110059E24Rik, 4930453N24Rik, 4933427D14Rik, 9930012K11Rik, Aadat, Aamdc, Abca1, Abcf1, Abt1, Acaa1a, Acaa1b, Acad9, Acot13, Acot8, Actr2, Acvr2a, Adgrg1, Adgrg6, Adprs, Agbl3, Akt1s1, Aldh3a1, Aldh3a2, Alkbh3,
Ankib1, Ankrd24, Ankrd42, Anp32e, Antkmt, Ap1b1, Ap1m1, Ap1s2, Ap2a2, Ap2s1, Apom, Appl2, Aptx, Arap1, Arfip1, Arhgef10l, Arhgef18, Arid4a, Arih1, Arl5b, Arpc5l, Asb1, Asxl3, Atad1, Atad2b,
Atf1, Atp13a1, Atp8b3, Atxn2, Atxn2l, Aurkaip1, Aurkb, Avpr2, Axin1, Axl, Azi2, Azin1, B3galt4, B4galnt3, Bag6, BC016579, Bcas2, Begain, Bfar, Birc6, Bloc1s4, Brcc3, Brf2, Bscl2, Bud31,
Bzw1, C1qbp, C2cd3, C87436, Camk1, Cap1, Cav2, Cbfa2t3, Ccdc157, Ccdc174, Ccdc39, Ccdc6, Ccdc9, Ccp110, Cdc25b, Cdc25c, Cdc37l1, Cdc45, Cdh24, Cdh4, Cdk13, Cdk5r1, Cdkl1, Cdr2, Cenpb,
Cep192, Cep95, Cfap57, Cggbp1, Chaf1b, Champ1, Chchd2l2, Chkb, Chmp1a, Chsy1, Chuk, Cib1, Ckb, Cks1b, Cks2, Clba1, Clec12b, Clk2, Clk3, Clpb, Clstn1, Cmc1, Cntrob, Cog3, Cog4,
Col2a1, Cope, Cops9, Cox20, Cox8b, Coxfa4, Cpeb1, Cpeb4, Cpsf3, Cptp, Csnk1a1, Csnk2a1, Ctdnep1, Cttn, Cul4b, Cyb561, Cyren, D030056L22Rik, Dapk3, Daxx, Dbr1, Dbx1, Dcaf5, Dcun1d3, Ddost,
Ddx1, Ddx39b, Ddx49, Ddx5, Ddx55, Deptor, Dhfr, Dhps, Dhrs7c, Dhx34, Dio3, Disp1, Dlc1, Dlst, Dlx4, Dmap1, Dnaaf19, Dnaaf5, Dnajc7, Dok1, Dop1a, Dpm1, Dpp8, Dppa5a, Dpy19l3,
Dusp9, Dyrk1a, E2f8, E4f1, Ebna1bp2, Edc3, Edrf1, Eif2a, Eif3g, Eif4e2, Eif5a, Elavl1, Elof1, Elp5, Eme1, Eme2, Emg1, Eml2, Endov, Epc1, Erbb2, Eri2, Ermap, Ermard, Ermardl2,
Etfdh, Evc2, Exoc2, Exoc3, Exog, Exosc4, Eya3, Faf1, Fam177a, Fam177a2, Fam184b, Fam217b, Fam32a, Fam8a1, Fbxl6, Fbxo28, Fbxo31, Fbxo36, Fbxo4, Fbxo45, Fbxw2, Fdx1, Fkbp10, Fmr1, Foxa2,
Foxf2, Fra10ac1, Frg1, Frrs1, Fzd10, Gabrb3, Gad2, Gak, Gas2l1, Gatad1, Gba2, Gga2, Ggct, Gin1, Gins2, Gjb3, Gjc1, Gnptg, Golph3, Gon4l, Gorasp1, Gpaa1, Gpr155, Grcc10, Grid1,
Gsap, H4c14, Has1, Hdgfl1, Hfm1, Hlf, Hmgb1, Hmgb2, Hmox2, Hmx3, Hnrnpd, Hnrnpll, Hook1, Hoxa2, Hpf1, Hps5, Hs3st6, Hspa4, Hyal5, Ice1, Idi1, Ifi208, Ifi213, Ifi214, Ift88,
Igsf9, Ikbkg, Il17ra, Ino80b, Inpp4b, Ints1, Ints11, Ints13, Isy1, Itgb1bp1, Jag1, Jmjd6, Katna1, Katnal2, Kbtbd4, Kcng3, Kcns3, Kctd5, Kdelr3, Khdc1a, Khdc1b, Khdc1c, Kif17, Kif2a, Kifc1,
Kifc5b, Klf15, Kmt5a, Knstrn, Krit1, L1cam, Lbh, Ldah, Ldlrad4, Lefty1, Lefty2, Lemd3, Leng1, Leng8, Llph, Lman1, Lmo7, Lonp2, Loxl3, Lrrc49, Lsm1, Lsm14b, Lsm2, Lyrm1, Lyset,
Macroh2a1, Maf1, Maged1, Mak16, Map1s, Map3k7, Map4k1, Mapk1ip1, Mapk1ip1l, Mapk4, Mapk7, Mapk8ip3, Mapk9, Mat2b, Mbd1, Mboat1, Mbtps1, Mcm3ap, Mcrs1, Mdh2, Mdk, Med18, Med7, Med8, Meis3,
Mettl23, Mib2, Mief1, Mims1, Mindy3, Mios, Mlec, Mlph, Mlycd, Moap1, Mocs3, Mon1b, Morn1, Mpzl3, Mrm2, Mrpl24, Mrpl27, Mrpl3, Mrps31, Mrps34, Mta3, Mtmr4, Myo18b, Naa40, Naa60,
Ncan, Ncapg, Ndor1, Ndufa13, Ndufaf4, Ndufs3, Ndufv1, Nek8, Nelfe, Nf1, Nf2, Nfkbiz, Nfyc, Ngrn, Nif3l1, Nipbl, Nkiras2, Nkx6-1, Nme3, Nop10, Nopchap1, Nosip, Nr1d2, Nr1h2, Nsmce1,
Nsun2, Nsun3, Nsun5, Nsun6, Nt5c, Nthl1, Nudcd3, Nudt1, Nudt12, Nudt21, Nufip1, Nup50, Nup50l, Nup54, Nutm1, Nxn, Nxt2, Odad3, Odad4, Ogfod1, Ogfod2, Ogg1, Ost4, Otud5, Otud6a,
P3h4, Pabpc4, Pafah1b2, Pafah1b3, Paics, Papola, Pard6b, Parg, Parp3, Patl1, Pcgf1, Pcm1, Pdap1, Pde4dip, Pds5a, Pex11a, Pfkfb3, Phactr4, Phb2, Pigg, Pigh, Pih1d1, Pik3c3, Pkd1, Plb1,
Plekhg4, Plekhm2, Plod3, Pnkp, Pold4, Poldip2, Poli, Polr2c, Pom121, Ppan, Ppil1, Ppip5k2, Ppme1, Ppp1r9a, Prap1, Prdx5, Prelid1, Prkab1, Prkcsh, Prmt1, Prmt3, Proser3, Prpf18, Prpf19, Prrg2,
Prss12, Psmb8, Psmc2, Ptbp1, Ptk2b, Ptk6, Ptrh2, Purb, Pycr2, Pym1, Pyroxd1, R3hdml, Rab11a, Rab11b, Rab40c, Ralgps2, Ramac, Ranbp1, Rap1gap, Rap1gap2, Rap2c, Rbak, Rbl2, Rbm8a, Rbm8a2,
Rec8, Rer1, Rexo5, Rfc4, Rgl2, Rgp1, Rhoc, Rhot2, Ric3, Rnf167, Rnf40, Rnmt, Rpl19, Rprml, Rps18, Rps21, Rps6ka2, Rrm2b, Rrp9, Rsbn1, Samd3, Sarm1, Saxo6, Sbno2, Scand1,
Scara3, Scarf2, Scoc, Scube2, Sdhd, Sec22b, Sec24c, Senp5, Serpinf2, Sertad3, Setbp1, Setd5, Sf3a1, Sf3b2, Sf3b3, Shkbp1, Sipa1, Sirt6, Slc15a1, Slc16a1, Slc25a11, Slc25a46, Slc26a11, Slc33a2, Slc35e1,
Slc35h1, Slc39a1, Slc4a1ap, Slc52a2, Smim26, Smtn, Snrpd1, Sp3, Spam1, Spata33, Spg11, Srbd1, Srsf4, Ssu72, Stard10, Stk11ip, Strip2, Stub1, Stxbp5l, Styxl1, Sub1, Sult2b1, Supt5, Supt7l, Svil,
Sypl2, Szrd1, Szt2, Tacc2, Taf13, Taf1c, Taf3, Taf4, Tap1, Tasp1, Tbcc, Tcf7, Tcf7l1, Tcp11, Tdp2, Tecpr1, Tefm, Tent2, Terf2, Tfcp2, Tfg, Thoc5, Thumpd1, Tigd4, Timm23,
Timm29, Timm8b, Timmdc1, Tjap1, Tlr2, Tma16, Tmco6, Tmem128, Tmem167, Tmem179, Tmem183a, Tmem185b, Tmem200a, Tmem203, Tmem237, Tmem63a, Tmem67, Tnrc6a, Tomm20, Tomm22, Tomm40, Top3b, Topaz1, Tpd52l1, Tpgs1,
Tprg1l, Tpte, Tpx2, Traf7, Trappc1, Trappc6b, Trim35, Trim39, Trim46, Trim60, Trmt2a, Tsc2, Tspan31, Tsr3, Tssc4, Tssk6, Ttc21a, Ttc23l, Ttc4, Ttc7, Ttpal, Ttyh2, Tubb3, Tubgcp2, Tubgcp4,
Txndc17, U2surp, Uba2, Uba6, Ubac1, Ube2f, Ublcp1, Ubxn2a, Ufd1, Uggt2, Uhrf1, Uqcc1, Usb1, Usp30, Usp39, Usp6nl, Uspl1, Vezf1, Vgll2, Virma, Vma12, Vma21, Vmp1, Vps26b, Wbp1l,
Wdr1, Wdr17, Wdr26, Wdr27, Wdr35, Wdr36, Wdr37, Wdr5, Wdr53, Wdr73, Wdr93, Wtip, Xpo1, Xrcc4, Ybey, Yipf2, Yjefn3, Ywhah, Zbtb11, Zbtb21, Zdhhc5, Zfand6, Zfhx3, Zfp110, Zfp12,
Zfp3, Zfp316, Zfp369, Zfp397, Zfp457, Zfp511, Zfp558, Zfp579, Zfp580, Zfp59, Zfp595, Zfp597, Zfp60, Zfp607a, Zfp607b, Zfp623, Zfp626, Zfp653, Zfp738, Zfp850, Zfp953, Zfy1, Zfy2, Zik1, Zkscan1,
Zkscan14, Zkscan7, Znhit2, Zscan12, Zscan22, Zscan29, Zswim3, Zswim9
